MP:0008554 decreased circulating tumor necrosis factor level
Mus musculus, Enrichr library MGI Mammalian Phenotype 2017

Set type: genes associated with a phenotype

Genes (37):
Mif, Adam17, Peli1, Prkce, Mapkapk2, Irak4, C3, Cd19, Foxo1, Parp1, Myd88, Arid5a, Clic4, Tradd, Foxn1, Tlr2, Mstn, Irak2, Ticam1, Lep, Enpp2, Il6ra, F3, S100a9, Sra1,
Siglec1, Npy1r, Sgms1, Nfkbib, Cd14, Ifit2, Ffar2, Rhbdf2, Cd44, Irf5, Ifngr1, Thbd
